Set: NCI-H64
Species: Homo sapiens
Database: Harmonizome dataset GDSC Cell Line Gene Expression Profiles
Set type: cell line
Association: gene-cell line associations by differential expression of gene across cell lines
Measurement: gene expression by microarray

High expression (583):
GHRH, PIMREG, NIPBL, SAXO6, FOXM1, ITFG2, GGTLC2, MPPED1, APBB3, DMC1, PPP4R3B, FABP2, PAIP1, DSCAM, DLL3, BIRC5, CEP72, PTTG1, TDG, NCAPD2, HMMR, NT5M, TULP3, MTMR9, PTMS,
TUBA1B, UBE2C, CDC25B, RAD1, TFAP4, TUBA1C, ANKRD53, GADD45G, TROAP, GPR12, MDC1, MYT1, PGAP1, NDUFA9, SLCO1A2, CLSTN3, RAD52, FMO6P, NDE1, C2CD5, SFSWAP, SORCS3, DROSHA, ARHGAP33, NAALADL1,
TENT4A, CEP295, KIFC1, GNAO1, SYN3, MAGEL2, PSMC3IP, DHPS, ING4, GAD2, CKAP5, GTSE1, ZNF384, MADD, USP5, SPO11, ARL6IP1, CDK19, WWOX, ZBTB35, GINS2, MARCHF6, GPATCH8, CDKN2D, RMI1,
IRAK1BP1, CIT, COL9A2, MXD3, CEP152, PRR11, GABARAP, SCUBE3, ENO2, PCDH17, SAMD14, OTUD7B, CDH8, PHF2, CEP135, OPA1, HMGN2, TOP2A, BRAP, CBFA2T2, DYNC1I1, MACROH2A1, H4C2, CDKL5, AP3M2,
OR12D2, RIMS2, H4C3, SCN1A, SKP2, FBXL14, TOP3A, SLC6A3, MLF2, TECTA, USP1, USP11, SOX4, SUGP2, TEKT2, ZNF706, RBM10, ZNF271P, TTK, KCNA5, NKX2-8, TNP1, NUCKS1, TEX11, PDCL,
TLE5, SENP3, KCNA10, H4C5, CDKAL1, CDH22, TAGLN3, RAD51AP1, CEP131, RUFY3, ISL1, VEZF1, ENOX2, ULK1, MPHOSPH9, CELSR3, CDC20, AHSG, KPNB1, UBB, ICE1, CSN1S1, STMN1, FXR2, MNX1,
FN3K, HMGB1, TNPO2, PDE4C, TPI1, FMO2, GNB1, FKBP4, BSN, NOVA2, PLEKHJ1, TRNAU1AP, OR7E47P, FOXH1, PLEKHA5, EFS, KIF14, KIAA0408, DPP6, CKB, RBBP5, CACNA1C, CRLF1, PMCHL1, GRIP2,
BARX1, MBNL3, SPPL2B, RNF126P1, H3C3, DRD5, OMP, NCAM1, MAF, H3C7, ALMS1, CNOT7, H3-4, GRM6, B4GALNT1, MKRN3, KIF20A, SUMO2, KIF2C, BRD8, PTTG3P, GLRA1, RAB35, OR10H1, SLC1A7,
TLX3, H2AC16, KCNA1, GRIP1, TLE2, ZMYM1, H3C8, LPAL2, CBLN1, LRRC36, CDCA8, ICA1, SOX1, WNK1, DLX5, NHLH2, OR52A1, FZR1, MCAM, LSM4, GLRA3, RIPPLY3, DHX35, CXCL13, ACTL6B,
TAOK1, CKAP2, CEP250, HLA-DQB2, PAK3, CLCN1, SAFB, PCDH11Y, VHL, CHRM5, DDX11, TERF2IP, ZNF611, TESC, USP22, TMSB15A, CENPF, SMAD9, MUM1, KAT8, SOX11, CEP104, CCNE2, WDTC1, RHOT1,
GZMM, PDHA2, TRIT1, E2F1, SLC14A2, PDPK1, GTF2H3, TTC22, GPRASP3, OR7C1, NGF, IL25, SCNN1A, OTULINL, PLA2G2D, RAB40C, OXCT1, DNAI2, DGKQ, CIRBP, PCP4, ASPN, SMARCD1, TMEM143, TMPRSS6,
TAF6L, EPN2, LEFTY1, OMD, OVOL2, NCAPH2, LMTK2, TCEAL2, DCAF1, SKIC2, NKIRAS2, SIX1, FBXO11, APBB1, ROBO2, SPTB, HSP90AA1, RECQL4, CDK5R1, PLK1, GSTA3, ESPL1, PPP1R13B, ACTL6A, OPRK1,
USH2A, SLC28A1, KIF5A, ARHGEF7, MTOR, DGKB, SART3, LSG1, DBF4B, WRAP53, IFT122, AVPR1A, KCNH6, SSRP1, VPS13D, UBTF, BICRA, FLJ22184, STIL, CASC3, LHX2, R3HCC1, ACVR2B, RIMBP2, RALY,
PRPF6, PON1, KAT6A, TUBA1A, RIMS3, CCL27, KCNIP2, NLRP1, PDE6B, HR, PGC, P2RX3, SLCO1B1, ERICH1, MAPK8IP2, ADIPOR2, LOC202181, XRCC2, MLEC, AMBN, TBX6, NDUFS6, TRPV1, FBXO42, CHD5,
CCNI, LDB3, PSRC1, NKX2-1, ASTN2, CDH20, NUSAP1, RACGAP1, ZNF506, PRKAA1, ZNF136, LRRC37A, H2AX, NKX2-2, PMFBP1, INSM1, RALGPS1, CAMK2A, ZNF287, ZFHX2, HINFP, SCN4A, MYCL, TUBB4B, GPRASP1,
SPAG5, SMG7, MED25, UPF3A, DIP2A, GAN, KLHL1, ZMAT4, RTN1, HAUS5, DLG3, HDGF, CLXN, DLK1, ADCY2, CALML3, PODXL2, ANGPT4, RFC5, TOX3, PRDM14, TMEM35A, ADD2, NONO, DUSP8,
PLA2G3, BTBD9, NAALAD2, GNB3, MARCKSL1, H3C1, ARL17A, CFL1, SURF1, POU2F1, RHBDD3, H3-3A, ZNF696, SIX6, REN, THTPA, DCX, SRSF2, DSG1, FGF4, GFOD2, KCNH7, MED26, H2AC4, ELAVL3,
IPO9, ADAMTSL2, PRM2, LMBR1L, ODAD2, PODNL1, PBRM1, ZFHX3, DPF1, ERC1, STMN4, DLEC1, TRAIP, DUSP26, OR3A2, ORC6, VEZT, INE1, CDK5R2, MATR3, NUAK1, DLX2, BRD9, DEK, SSX2IP,
KIF4A, DDHD2, POMT1, HNRNPK, DLX6, ANKH, CYP2D6, RERE, SF1, TUBB, LMNB2, RAD54L, ASCL1, MBD3, ASGR1, BANF1, C1QTNF3, DLEU2, PCDHA9, LOC81691, PANK4, KHDRBS1, ADIPOQ, DND1, ZBTB39,
GPS2, LY6H, NRXN3, NUDT1, CCDC15, SETBP1, ZNF160, SMC4, LHX6, FBXW7, TUBB3, KCNF1, SMS, PENK, NRGN, PHIP, RYBP, PEBP1, H2AZ2, SLAMF8, RTN3, VDAC3, HABP2, NHLH1, KCNAB3,
CRB1, NAB1, MYOT, ARF5, WDR7, ZC3H7B, KHSRP, CHD4, HBB, IFT70A, SLC13A3, AURKB, MAPK7, DUSP21, TUT1, MCF2L2, ZBTB18, RPS28, PCGF2, DNA2, COL11A2, CEP41, APAF1, FADS2, STXBP5L,
SNCAIP, MLLT1, CAMTA1, GDI1, ZNF440, RBM4, MYL3, BRD3, SYN2, HOXD12, SEC61A2, COX6A1, KCNK10, GIPR, SMC5, GPR6, SDK2, YWHAE, PTH, KCNB1, NRF1, TUBB2B, MGAT5, MLNR, UGT2B4,
HDAC2, TMEM163, PRDX2, RBM8A, WDR62, CRYAA, NOVA1, CSNK1E, FANCG, PEX5, NUP85, THAP3, LALBA, SRC, UBXN7, KCNQ3, MAPKAPK2, BRCA1, ACRV1, ZNF232, PSME3IP1, INS, NUDT15, ASMT, HTR2A,
HDAC11, ARHGEF15, ZNF669, FANCC, YJU2B, EXOSC2, YWHAZ, MC2R

Low expression (248):
DNAJA2, PSMB10, ORAI3, ELF1, NOC3L, CLPX, AFG2B, LMAN1, DUSP11, AVEN, NPTN, PALS1, TM2D3, NDUFS4, VDAC1, MRPS22, MAN2C1, MAN2B2, UBE2L3, AKAP13, GOLGA5, RAB11A, PPIB, NQO1, MED28,
SAP18, ZFYVE21, GOLGA8B, CPOX, CAV2, TMEM184C, PDIA3, CDK7, UBE2A, AIMP1, USP8, TRMT2A, AMPD3, CAST, DDX31, HEATR1, CRIM1, RAB27A, PELO, CTR9, RIOK2, CTBS, DNAJC17, ZFP36L2, MCTS1,
ERGIC2, RMDN1, UFD1, PEX13, MYC, RIOX2, WDR1, SEC24B, SELENOT, SLC33A1, ZFAND6, SNX2, NR2C2, EIF3A, SLC22A14, RMDN3, NAGPA, M6PR, TAF9, TIMP1, PCYT1A, SMARCAL1, COX7A2L, SRPRB, COPS2,
FBXL5, OXR1, IFI16, IPO7, LRP10, SNAP23, XBP1, NFKB1, PIGB, COQ10B, TMEM33, MAP2K1, MKLN1, MRPS35, TSG101, SEPHS2, SKIC8, SLC25A28, SERP1, COX5A, BET1, VIM, PSMA1, FPGT, MAPK1,
PARP4, NDUFA1, AMMECR1, CRTAP, MTM1, DNPEP, FAS, ISOC2, RPS27A, NDUFC1, EIF3J, TMED3, SPAM1, TSKS, RBM7, MITF, ERN2, SLC30A5, MCCC2, SEC11A, MTHFSD, BTF3, RPS6KA5, SLC15A2, DPP8,
MCFD2, FAH, NIF3L1, TTC27, WDR73, RAB8B, TNK1, MMS19, REEP5, DCTD, RNF111, SLK, TDRD7, APOL2, HADHB, GNG5, KAT2A, RPUSD2, SEC24D, HSPA5, CASP8, BLVRB, TM9SF3, ADI1, DDI2,
SPSB1, MAPK6, SOWAHC, LAIR2, CUL1, CEP97, ACOT13, UBE2D3, MTERF4, MEIS2, ERMAP, PPID, NGLY1, ARAP1, MORF4L1, STK4, FEZ2, CRBN, NUDT2, SNUPN, SDHD, NCK1, CSNK1G3, PPIP5K2, ARPC2,
UGP2, MRPS27, CD99, COPB2, SLC50A1, UBFD1, TALDO1, HDDC2, TRIM68, RARS1, YBX3, RASA2, KCTD20, ABCE1, RPS27L, IMP3, AQR, MBD5, RIPK1, UBTD1, UGT2A3, HEXB, SFT2D2, SQSTM1, MGLL,
MLPH, ZFP36L1, LAMP2, ATP1B3, CALU, TBL1XR1, GART, C1D, LAP3, STX18, RAP2C, CYP2R1, IFI35, SH3YL1, SCP2, STEAP3, UBE2H, ERBIN, MAN2A1, ZNF365, HLA-DMA, SLC2A4RG, TMED7, RAP1GDS1, REXO2,
DUSP5, PABPC4, EEF1B2, IARS2, ADORA2A, GSTM4, CNIH1, PGGT1B, ADH5, MBNL1, AP3S1, BDH2, NOTCH3, SEC23IP, ACY1, COX7C, SNX1, MRPL40, NOP10, ZNF106, PSMA5, SYPL1, FBXL7
